Organism: Xenopus tropicalis
Source: Alliance of Genome Resources disease annotations
Evidence codes: IEA electronic annotation

Associated genes (27):
- plat (plasminogen activator, tissue): implicated via orthology, IEA based on PLAT (Hsa)
- runx2 (RUNX family transcription factor 2): implicated via orthology, IEA based on RUNX2 (Hsa)
- mia (MIA SH3 domain containing): marker via orthology, IEA based on Mia (Rno)
- f5 (coagulation factor V (proaccelerin, labile factor)): implicated via orthology, IEA based on F5 (Hsa)
- f2 (coagulation factor II, thrombin): implicated via orthology, IEA based on F2 (Hsa)
- cat.3 (catalase, gene 3): implicated via orthology, IEA based on CAT (Hsa)
- hif1a (hypoxia inducible factor 1 subunit alpha): marker via orthology, IEA based on Hif1a (Rno)
- a2mb (alpha-2-macroglobulin B): marker via orthology, IEA based on A2m (Rno)
- LOC100494817 (transient receptor potential cation channel subfamily V member 4): implicated via orthology, IEA based on TRPV4 (Hsa)
- vwf (von Willebrand factor): marker via orthology, IEA based on VWF (Hsa)
- col1a1 (collagen, type I, alpha 1): implicated via orthology, IEA based on COL1A1 (Hsa)
- trpv4l.3 (transient receptor potential cation channel, subfamily V, member 4 like, gene 3): implicated via orthology, IEA based on TRPV4 (Hsa)
- lrp5 (LDL receptor related protein 5): marker via orthology, IEA based on Lrp5 (Rno)
- mthfr (methylenetetrahydrofolate reductase (NAD(P)H)): implicated via orthology, IEA based on MTHFR (Hsa)
- trpv4l.2 (transient receptor potential cation channel, subfamily V, member 4 like, gene 2): implicated via orthology, IEA based on TRPV4 (Hsa)
- trpv4 (transient receptor potential cation channel, subfamily V, member 4): implicated via orthology, IEA based on TRPV4 (Hsa)
- trpv4l (transient receptor potential cation channel, subfamily V, member 4 like, gene 1): implicated via orthology, IEA based on TRPV4 (Hsa)
- cat.2 (catalase, gene 2): implicated via orthology, IEA based on CAT (Hsa)
- gstt1 (glutathione S-transferase theta 1): implicated via orthology, IEA based on GSTT1 (Hsa)
- col2a1 (collagen, type II, alpha 1): marker via orthology, IEA based on Col2a1 (Rno) | implicated via orthology, IEA based on COL2A1 (Hsa)
- anxa2 (annexin A2): implicated via orthology, IEA based on ANXA2 (Hsa)
- plg (plasminogen): marker via orthology, IEA based on PLG (Hsa)
- gstm1 (glutathione S-transferase mu 1): implicated via orthology, IEA based on GSTM1 (Hsa)
- nos3 (nitric oxide synthase 3): implicated via orthology, IEA based on NOS3 (Hsa)
- proc (protein C, inactivator of coagulation factors Va and VIIIa): marker via orthology, IEA based on PROC (Hsa)
- cat (catalase, gene 1): implicated via orthology, IEA based on CAT (Hsa)
- serpinc1 (serpin peptidase inhibitor, clade C (antithrombin), member 1): marker via orthology, IEA based on SERPINC1 (Hsa)

Disease: osteonecrosis
An ischemic bone disease that results in necrosis located in bone.
Identifier: DOID:10159
Synonyms: aseptic necrosis; aseptic necrosis of bone; avascular necrosis of bone; bone aseptic necrosis; bone avascular necrosis; bone necroses
Parent terms: is a ischemic bone disease; is a Necrosis
Child terms with annotated genes: Femur Head Necrosis (1)
